mannosyl-inositol phosphorylceramide biosynthetic process
Dictyostelium discoideum, Gene Ontology annotations

The chemical reactions and pathways resulting in the formation of mannosyl-inositol phosphorylceramide, any lipid with a phosphodiester bridge between an inositol residue and the ceramide group which contains a phosphoryl (-P(O)=) groups and a mannose derivative.

Identifier: GO:0051999
Synonyms: mannose inositol phosphoceramide biosynthetic process; mannose-inositol-P-ceramide (MIPC) biosynthetic process; mannosyl-inositol phosphorylceramide anabolism; mannosyl-inositol phosphorylceramide biosynthesis; mannosyl-inositol phosphorylceramide formation; mannosyl-inositol phosphorylceramide synthesis
Parent terms: is a mannosyl-inositol phosphorylceramide metabolic process; is a glycosphingolipid biosynthetic process; is a phospholipid biosynthetic process
Aspect: biological process
Evidence codes: IDA direct assay

Genes annotated directly (1):
- pspA (cell surface glycoprotein PsA precursor): involved in, IDA (part of GPI anchor biosynthetic process) PMID:8404891
